Organism: Homo sapiens
Source: miEAA, miRTarBase mature

microRNAs (19):
hsa-miR-15a-5p, hsa-miR-15b-5p, hsa-miR-16-5p, hsa-miR-195-5p, hsa-miR-424-5p, hsa-miR-4524a-5p, hsa-miR-4524b-5p, hsa-miR-4728-3p, hsa-miR-4761-5p, hsa-miR-497-5p, hsa-miR-503-5p, hsa-miR-545-3p, hsa-miR-548aj-5p, hsa-miR-548f-5p, hsa-miR-548g-5p, hsa-miR-548p, hsa-miR-548x-5p, hsa-miR-646, hsa-miR-6838-5p

microRNA set: ZNF691
